morula
Homo sapiens, Harmonizome dataset TISSUES Curated Tissue Protein Expression Evidence Scores

A globular solid mass of blastomeres formed by cleavage of a zygote that typically precedes the blastula. (BRENDA Tissue and Enzyme Source Ontology, BTO_0001508)

Set type: tissue
Association: protein-tissue associations by integrating evidence from manual literature curation
Measurement: association by literature curation

Genes (36):
FOCAD MAU2 PDGFB SFT2D1 RADX DEAF1 SLC35E2B SLC1A5 HTATSF1 FAM110A SLC35A5 FBXO31 SLC23A2 HAUS1 CLPTM1 SIGMAR1 FERMT2 CYP11A1 ALPG BYSL SLC35E2A GMEB1 FBH1 ZDHHC24 SHC1
RTCB RPLP1 DCTN5 HAUS4 XPO6 CNOT1 HIF1A MICALL1 MCM8 CTU2 CSF1
